Organism: Rattus norvegicus
Source: Gene Ontology annotations
Aspect: biological process
Evidence codes: IEA electronic annotation; ISO sequence orthology

Genes annotated directly (2):
- Szt2 (SZT2 subunit of KICSTOR complex): involved in, IEA; ISO
- Pafah1b1 (platelet-activating factor acetylhydrolase 1b, regulatory subunit 1): involved in, IEA; ISO

Genes annotated directly: acts upstream of or within, ISO (5):
Bhlhe22 Nin Tsku Zeb2 Prdm8

GO term: corpus callosum morphogenesis
The process in which the anatomical structures of the corpus callosum are generated and organized. The corpus callosum is a thick bundle of nerve fibers comprising a commissural plate connecting the two cerebral hemispheres. It consists of contralateral axon projections that provides communications between the right and left cerebral hemispheres.
Identifier: GO:0021540
Parent terms: is a central nervous system projection neuron axonogenesis; part of corpus callosum development
